GO term: lipid transport
Species: Aspergillus nidulans FGSC A4
Database: Gene Ontology annotations
Description: The directed movement of lipids into, out of or within a cell, or between cells, by means of some agent such as a transporter or pore. Lipids are compounds soluble in an organic solvent but not, or sparingly, in an aqueous solvent.
Identifier: GO:0006869
Parent terms: is a transport; part of lipid localization
Child terms with annotated genes: fatty acid transport (6); phospholipid transport (23); sterol transport (9); intracellular lipid transport (11); lipid translocation (9); ceramide transport (5); intermembrane lipid transfer (18); lipid import into cell (3)
Aspect: biological process
Evidence codes: IBA biological aspect of ancestor; IEA electronic annotation

Genes annotated directly (3):
- ANIA_09149 (putative membrane bound C2 domain protein (vp115)): involved in, IEA
- ANIA_08812 (putative ABC transporter): involved in, IBA
- ANIA_04066 (putative transcription factor SipA3): involved in, IBA

Further genes annotated to more specific terms (44):
- ANIA_00144 (protein nrc2)
- ANIA_05579 (membrane morphogenesis protein VPS13)
- npc2
- sfh5 (protein sfh5)
- ANIA_09063 (uncharacterized protein)
- ANIA_05100 (CDC50/LEM3 family protein)
- ANIA_10983 (MSF1 domain protein)
- ANIA_07165 (anoctamin family protein)
- ncr1 (sphingolipid transporter)
- mmm1 (ERMES complex subunit MMM1)
- ste20
- ANIA_05868 (sterol homeostasis protein ARV1)
- ANIA_06649 (long-chain fatty acid transporter fatC)
- mdm34
- ANIA_06614 (aminophospholipid-translocating P4-type ATPase NEO1)
- mdm12 (ERMES complex subunit MDM12)
- ANIA_01014 (ATP-binding cassette long-chain fatty acid transporter PXA2)
- ANIA_02757 (SMP domain-containing protein)
- ANIA_08280 (medium-chain fatty acid-CoA ligase faaB)
- ANIA_02877 (OSBP family protein)
- ANIA_02215 (GRAM and VASt domain-containing protein)
- ANIA_06112 (aminophospholipid-translocating P4-type ATPase DRS2)
- ANIA_05877 (long-chain fatty acid transporter fatB)
- svf1
- ANIA_03147 (GLTP domain-containing protein)
- ANIA_02477 (anoctamin family protein)
- ANIA_06785 (CRAL-TRIO domain-containing protein)
- ANIA_03424 (oxysterol-binding protein related protein OSH3)
- ANIA_06853 (CRAL/TRIO domain protein)
- ANIA_00243 (SEC14 family lipid-binding protein)
- ANIA_08257 (scramblase family protein)
- ANIA_04295 (putative mitochondrial protein sorting (Msf1))
- ANIA_04983 (acid phosphatase DET1)
- ANIA_02011 (aminophospholipid-translocating P4-type ATPase DNF3)
- ANIA_03709 (CRAL-TRIO domain-containing protein)
- ANIA_06809 (SEC14 family lipid-binding protein)
- ANIA_00485 (CRAL-TRIO domain-containing protein)
- ANIA_04997 (SEC14 family lipid-binding protein)
- atg9
- ANIA_05192 (long-chain fatty acid transporter fatA)
- ANIA_10622 (uncharacterized protein)
- ANIA_01526 (ER membrane complex subunit EMC3)
- pxa1 (putative peroxisomal ABC transporter (PXA1))
- ANIA_05169 (uncharacterized protein)
